microRNA set: protein tyrosine kinase binding (GO:1990782)
Species: Gallus gallus
Database: miEAA, GO Annotations indirect mature

microRNAs (1):
gga-miR-124a-3p
